# neuromedin U receptor activity

Organism: Homo sapiens
Source: Gene Ontology annotations
Aspect: molecular function
Evidence codes: IDA direct assay; IEA electronic annotation

Combining with neuromedin U to initiate a change in cell activity.

Genes annotated directly (2):
- NMUR1 (neuromedin U receptor 1): enables, IDA PMID:10894543; IDA PMID:10899166; IDA PMID:11027493; IEA
- NMUR2 (neuromedin U receptor 2): enables, IDA PMID:10887190; IDA PMID:10894543; IDA PMID:11010960; IEA

Identifier: GO:0001607
Synonyms: NMUR activity
Parent terms: is a neuropeptide receptor activity
